Cell type: Myofibroblastic cancer-associated fibroblast, Pancreas, Pancreatic adenocarcinoma
Species: Homo sapiens
Database: CellMarker 2.0
Papers: Single-cell RNA sequencing in pancreatic cancer. Nature reviews. Gastroenterology & hepatology 2021 (PMID 34040169)
Tissue: Pancreas
Condition: Pancreatic adenocarcinoma

Marker genes (2):
- TAGLN (transgelin): review (PMID 34040169)
- ACTA2 (actin alpha 2, smooth muscle): review (PMID 34040169)
